# USF2 (upstream transcription factor 2, c-fos interacting)

Organism: Homo sapiens
Source: ChEA3, GTEx co-expression library
Content: the 300 genes whose expression follows the factor's most closely across GTEx samples

Co-expressed genes (300):
HAGHL, AQR, METRN, CCDC106, TNK2, SEC23IP, COA5, REX1BD, CDIP1, NDRG2, FIZ1, ABHD14A, FAM181B, ZNF428, MT3, FBXO2, CHST10, GDF1, PHACTR3, IL17D, TMEM94, RNF208, LAGE3, MIR9-1HG, MRPL41,
SLC71A1, ENHO, METTL26, ROGDI, ATP6V0E2, TSC22D4, NDP, TAF2, GPR37L1, MLC1, TLE5, GABARAPL2, BCAN, SFXN5, SNN, NAT14, TTYH1, SNRNP25, FAM219A, GDF11, GAREM2, PPP1R3F, MTSS2, COPS9, BAALC,
ASPHD1, PRKAA1, GNAO1, C1orf122, PSD2, ATP6V0E2-AS1, NUDT16L1, ARFGEF1, TBC1D13, CTNND2, USE1, BTBD2, SMARCD3, SNTA1, TMA7, LRRC4B, AIFM3, B4GALNT4, SELENOW, NLGN3, FBXL15, TMF1, APC2, MIR9-2HG, C19orf25,
SLC25A18, DNAJB2, NPAS3, NR4A2, NDUFB8, PALM, ATP1B2, LRP3, NDUFA3, ZNF853, HEATR1, ACTL6A, CTBP1, ALDH5A1, MBD3, GPRC5B, IGIP, EVL, SRP14-DT, NUDT3, WBP2, TMEM175, MED29, SLC27A1, DIS3,
RBM7, FAM107A, TSR2, CDH20, OLIG1, POU3F2, ITPK1, SCYL2, ALDOC, SMIM29, PAXX, TMEM161B-DT, LMTK3, KLHL22, CA11, C18orf32, TTBK1, SEPTIN10, ASIC1, MAP3K10, SCD5, CACNG7, PDCD6IP, CCM2, CSPG5,
DIPK1C, UCK1, ATP1A2, ACBD3, NENF, CDK12, TFPT, LINC02044, PANTR1, HDDC2, HSD11B1L, LYPD1, DEAF1, PLEKHB1, KCNJ10, POLR3C, TMEM132A, FDX2, ADGRB1, MEGF10, ADCYAP1R1, HEPACAM, STMN3, SEPTIN4, HHIPL1,
MAPRE3, BTBD17, AMMECR1L, SSBP4, CCNT1, PAAF1, INSYN1, DCLK2, OLIG2, LINC02123, POLR2F, GRM3, REEP2, RAB40B, RUNDC3A, NKAIN4, TSPOAP1, WRN, PRPF40A, HCN2, CPT1C, DESI2, UROS, GABBR1, AGAP3,
CRB1, PUM3, MCMBP, LRRC3B, NR2E1, GDI1, NTSR2, CFAP97, ACYP2, RBM27, MSI2, POU3F3, CST3, DSCAM, BZW1, STON2, CRB2, FAM171B, REST, LINC01114, KIF1A, CASKIN1, CYP20A1, DLL3, OBI1-AS1,
RARS2, PTN, ZSCAN16-AS1, FBXO44, RASL10A, ARHGEF26-AS1, DNAJC27-AS1, HMX1, THRA, SLC6A1, SLC1A3, RNF220, BAIAP2-DT, LATS2, GRIK4, ABHD17A, VAC14-AS1, LTN1, DYNLL2, CORO2B, KBTBD11, PACS2, GABRG1, SLC48A1, AMER2,
NCAM1, NUP54, ADAP1, NGRN, WDR1, MRPS26, FRMD5, KNDC1, MYOF, NUP107, CSAG1, ZGLP1, LINC01574, VSTM2B, DHX15, SERGEF, SMOX, FN3K, RNF187, GTF2H1, MYPOP, ZNF358, ZNF771, ADORA1, MAP1LC3A,
KIAA0930, TSPAN7, DCAF10, SLC25A24, CIAO3, LGI1, PBRM1, SCAF11, EIF4A1, CADM2, ATL3, FAM168A, SOX2, UBE2M, COPB1, TTC27, KYAT1, C12orf76, RAP1B, GNG12, KAT2B, BRF1, STOX1, CSNK1A1, NUP160,
JAKMIP2, SNPH, ASPNAT, COBL, TUBB2B, CEND1, SIRT3, B3GAT3, OSER1-DT, SHISA7, DTNA, ZBED11, FBXW4, COX4I1, SMIM45, STAG1, ZNF800, FOXO4, NBEAL1, C1QTNF4, RAB11FIP4, ADCY2, RLBP1, LIX1, TBCCD1
